Gene list: GOBP_CELLULAR_RESPONSE_TO_PH
Species: Homo sapiens
Database: MSigDB 2026.2.Hs, GO biological process
Description: cellular response to pH
Exact source: GO:0071467

Members (31):
- ASIC1 (acid sensing ion channel subunit 1)
- ASIC2 (acid sensing ion channel subunit 2)
- CHP1 (calcineurin like EF-hand protein 1)
- GJA1 (gap junction protein alpha 1)
- GNAQ (G protein subunit alpha q)
- GNAS (GNAS complex locus)
- GPLD1 (glycosylphosphatidylinositol specific phospholipase D1)
- GPR4 (G protein-coupled receptor 4)
- GPR65 (G protein-coupled receptor 65)
- GPR68 (G protein-coupled receptor 68)
- HVCN1 (hydrogen voltage gated channel 1)
- HYAL1 (hyaluronidase 1)
- ICMT (isoprenylcysteine carboxyl methyltransferase)
- INSRR (insulin receptor related receptor)
- KCNK1 (potassium two pore domain channel subfamily K member 1)
- KCNK15 (potassium two pore domain channel subfamily K member 15)
- KCNK18 (potassium two pore domain channel subfamily K member 18)
- KCNK3 (potassium two pore domain channel subfamily K member 3)
- KCNK4 (potassium two pore domain channel subfamily K member 4)
- KCNK9 (potassium two pore domain channel subfamily K member 9)
- MCOLN1 (mucolipin TRP cation channel 1)
- PKD1L3 (polycystin 1 like 3, transient receptor potential channel interacting)
- PKD2L1 (polycystin 2 like 1, transient receptor potential cation channel)
- RAB11B (RAB11B, member RAS oncogene family)
- RAB11FIP5 (RAB11 family interacting protein 5)
- SCNN1A (sodium channel epithelial 1 subunit alpha)
- SCNN1B (sodium channel epithelial 1 subunit beta)
- SCNN1D (sodium channel epithelial 1 subunit delta)
- SCNN1G (sodium channel epithelial 1 subunit gamma)
- SLC9A1 (solute carrier family 9 member A1)
- TRPV1 (transient receptor potential cation channel subfamily V member 1)
